Factor: KCMF1 (potassium channel modulatory factor 1)
Species: Homo sapiens
Database: ChIP-Atlas target genes
Method: ChIP-seq peaks within 1 kb of the transcription start site, averaged over public experiments; at most 1,000 genes are listed

Genes ranked by mean peak score (6):
- RGPD2 (RANBP2 like and GRIP domain containing 2)
- RGPD1 (RANBP2 like and GRIP domain containing 1)
- MTRNR2L8 (MT-RNR2 like 8 (pseudogene))
- MTRNR2L2 (MT-RNR2 like 2 (pseudogene))
- MTRNR2L6 (MT-RNR2 like 6 (pseudogene))
- MTRNR2L9 (MT-RNR2 like 9 (pseudogene))
